Spondylometaphyseal dysplasia, Schmidt type
Homo sapiens, Orphanet rare diseases and associated genes

Spondylometaphyseal dysplasia, Schmidt type is characterized by short stature, myopia, small pelvis, progressive kypho-scoliosis, wrist deformity, severe genu valgum, short long bones, and severe metaphyseal dysplasia with moderate spinal changes and minimal changes in the hands and feet.

Identifier: ORPHA:93316
Parent terms: is a Spondylometaphyseal dysplasia; is a Type 2 collagen-related bone disorder

Associated genes (1):
- COL2A1 (collagen type II alpha 1 chain): disease-causing germline mutation(s), PMID:23653587
